attention deficit hyperactivity disorder
Homo sapiens, Harmonizome dataset GWASdb SNP-Disease Associations

A behavior disorder originating in childhood in which the essential features are signs of developmentally inappropriate inattention, impulsivity, and hyperactivity. Although most individuals have symptoms of both inattention and hyperactivity-impulsivity, one or the other pattern may be predominant. The disorder is more frequent in males than females. Onset is in childhood. Symptoms often attenuate during late adolescence although a minority experience the full complement of symptoms into mid-adulthood. (From DSM-IV) (Experimental Factor Ontology, EFO_0003888)

Link: http://jjwanglab.org/gwasdb/gwasdb2/gwasdb2/go_trait/DOID:1094
Set type: disease
Association: gene-disease associations by manual GWAS curation
Measurement: genetic association by data aggregation from genome-wide association and other genetic association studies

Genes (612):
TRIM26, ITIH3, MIR137HG, SMOC1, CNNM2, ANK3, SYNE1, CACNA1C, POLR1H, MOBP, GPC6, KIF16B, AS3MT, NT5C2, COL27A1, ELSPBP1, PAX5, TENM4, CSMD1, CACNB2, AOX2P, AK8, PISD, RXRA, CSMD2,
LUZP2, CNTN4, ITGAE, ASTN2, ITGA11, BCAR3, LDAH, TCF4, MUCL3, CFAP221, ZNF365, DEPDC5, RERE, PALS2, BRD2, PRKG1, EMP2, MIR99AHG, ATP2C2, ULK4, PIWIL4, IGFBP7, SOX7, GLIS1, MAN2A2,
CEP112, CPLX2, GRM5, FERMT3, SORBS2, NUCB1, FLNC, PPP2R2B, BMPR1B, PALB2, LIN28B, ANKS1B, KIF6, MAP1B, DNM1, TLL2, KIF21B, ADAMTS2, PTCD3, GPR139, ZNF423, NCKAP5, SLCO3A1, LOC253573, CHMP7,
SEMA3A, PAWR, NAV2, LRRC7, MEIS2, MMP24, CFAP43, MAPRE1, UGT1A10, UNC5B, GRIK1, TRPT1, DNMT3B, IL16, STIP1, NHEG1, PTPN14, SUPT3H, SNORC, KMT2A, NT5DC3, CREB5, PARD3B, ZMIZ1, DMRT2,
GLT8D1, EFCAB8, KIRREL3, ARSB, MRM2, MAD1L1, MARK2, ST6GAL1, KCNIP4, NEDD4L, FGF14, TCERG1L, CPB2, ATP8B1, POLR3B, FOXP1, NTRK3, PHEX, TRIO, PRPF3, ZNF805, CLEC17A, BCL11A, SULF2, GRIN2A,
PKD1L2, NEURL1, MYRFL, PKD1L3, CDH13, LINC02898, RASGRF2, LOC100652824, NMRAL2P, HDAC4, ELOVL6, MYT1L, REEP5, CRYGC, ZNF804A, NOS1, ZNF544, FHIT, ZNF695, MAGI2, ATXN2, ADGRL3, SH2B3, MBOAT1, LOC643542,
CELF2, RBFOX1, RGL1, NAPRT, SLC17A8, PPM1H, ABCA3, VAV3, LRFN5, TNFSF14, ITPR2, SH3BP5, HK1, NXPH1, SRGAP1, BOLA3, PHF2P1, NYAP2, AGBL1, PLXNA2, DOCK10, PLCL1, FURIN, GDA, FRMD4A,
WWTR1, RYR3, PRKAG2, ZNF75A, DDX31, ATXN1, DOCK9, PTPRJ, DHCR7, ERICH3, PTPRG, PLA2R1, YAE1, IL20RA, TLL1, ELMO1, WIPI1, GRID2, LOC100132891, RGS6, NADSYN1, DCLK1, ELOC, RAB8B, AAA1,
PRUNE2, SPOCK3, PEX5L, GALNT13, SLIT1, CAMK1D, GPX6, ATP11A, XPO1, MTHFD2, SNX29, MYBPC1, CTNNA2, C21orf91, NRXN1, TRIOBP, MAP2K3, XKR3, PDE9A, HYCC1, ESR1, JADE2, MED27, ALDH1L1-AS2, KANK2,
ZC4H2, HKDC1, BMPR1A, PLCL2, ACSL1, UCHL1, LOC63930, ITGA1, ADCYAP1R1, SENP7, ZNF385B, ANKRD55, GRM7, ELAPOR2, NPAS3, PUM2, ME3, MAGI1, HDGFL3, THSD7B, CASC15, EYS, SULT1E1, STX8, CADM2,
THRB, CNTNAP5, CHN2, NSD1, ADAMTSL1, DNAJC6, KCNV2, SLC24A4, CALCR, PAG1, KCNIP1, CCSER1, RORA, CACNA2D2, LHFPL6, LENG8, GRM3, FOXO3, DAB1, LSAMP, MBP, STYX, NTM, SLC22A3, LRRC31,
CCDC40, TANK, TAF2, GUCY1A2, AJAP1, MTUS1, RUFY4, CNTN5, DMD, FLRT2, ZFP14, RBFOX3, L3MBTL4, CDCP1, XKR4, SAMD3, ENPP6, PALM2AKAP2, CHST10, FKBP5, KCTD1, CDH9, PALD1, SLC6A1, MASTL,
DNAH17, IQGAP2, ACADM, UVRAG, ZAP70, TNR, RASSF2, PIP4K2B, MYO5B, TMEM132B, NUAK1, STC2, CYRIA, PEBP4, SYNPR, MUC16, HNF1B, SLC38A1, FARP2, NUMB, SLC10A7, SIRPB1, RGS7BP, AP2A2, GPC5,
SLC24A3, MEGF9, DSCC1, ADCK1, ZFP82, EPHX2, TP53BP1, LRP1B, PTK2B, IL1RAPL1, GNB1L, STK39, LOC152225, ZNF277, ADCY10, NXN, COBL, PIK3R1, AKAP6, KRT71, PICALM, RFFL, CRTAC1, ADAMTS1, IRAK2,
ZNF516, HDLBP, UNC13C, COX7B2, COG6, NCAM2, KIAA1217, CADPS2, CPLX4, ZNF385D, DLGAP1, RPS6KA2, SLC67A2, ATP9A, FOXK2, ERLEC1, CPA1, DDX27, CHRNA7, DLC1, MAP1A, ADARB2, MDGA2, ZFAT, LOC100507377,
CPA5, KSR2, E2F3, EMP3, MAST3, SEZ6L, SEL1L3, MAP3K5, ADAMTS16, ADCY2, CHST4, ESRRG, ST8SIA1, LRRK2, NKAIN3, SRGAP3, CLECL1, URB2, EGFL6, LEKR1, TLK1, POU6F2, SLC35H1, BTG4, LOC100506023,
SLC4A5, SARDH, NIPAL1, DNAJC5, KDM5A, PSD3, LOC100134391, GLIS3, SNX24, NALF1, GRIK4, CERS2, PAIP2B, LINC00316, RASGEF1A, FREM1, GALK2, PPP1R1C, ASAP1, BCAS4, MLIP, GFI1B, CTPS2, LDB3, SIRPA,
CNTN1, KCNH2, ZBTB16, ANXA10, SMAD7, BPIFC, PAX3, CAMKMT, DENND3, MED12L, ARID1B, BSN, EDA, LOC145845, CHRNA2, CTDSPL, LINGO2, NTN1, OSMR, TAFA1, TBC1D7, ASB1, LAYN, LPO, LONRF3,
RAP1GDS1, CLEC7A, SLC6A11, CSGALNACT2, AFAP1L1, LOC349160, SMG1, LOC284788, CHST11, MPO, TAP1, RBMS1, LHFPL3, GLP2R, SNTG2, THSD4, CMIP, SLC25A21, CA10, TRAK1, SNTG1, SEMA6A, SUCLG2, TMEFF2, TOGARAM1,
RPS15A, TRAM2, BCAS1, FAM124B, SPAG16, C12orf42, GABRG3, OSBPL10, PDGFRL, TENM2, DGKB, MEF2C, CAPS2, CLEC4A, VILL, MAST4, AGR3, ANO7, SEPTIN2, VWA8, PCLO, ADGRF3, ARHGAP15, COL23A1, FHOD3,
LINC01588, DNAI2, ABCC9, MDN1, GALM, SLC13A3, ZDHHC14, DLG2, LOC100288181, PRICKLE2, RELN, SH3GL2, TCF7L1, GAS6, ANO4, SGMS1, HDAC9, ANXA9, CCDC12, ESRRB, SEL1L2, KLHL3, MACROD2, LOC100506446, CACNA1A,
ZNF816, PREX1, SLC35F1, CFAP58, STK31, SLC1A1, VTI1A, GORASP2, FHAD1, WDSUB1, POLA1, SORL1, COL6A2, RARRES1, MTUS2, TSHZ2, MORN5, CLSTN2, SH3TC2, VWC2L, ZNF681, GLG1, PUM1, CNTNAP2, LINC00583,
AMPD3, RHOA, EXOC4, AKAP13, TAFA4, SLC9A2, ATP1A4, ADD1, GABRG1, SEMA6D, AFF3, LPP, TMTC1, RAB3C, LINC01550, CCDC146, ATRNL1, SECISBP2L, ACVR1, HCN1, KDM4D, RBM45, PRKCH, SPPL3, ROR2,
EPB41, HTR4, TSPAN9, ADGRG1, SYK, PSMA8, SP100, ZNF638, PPM1E, ACYP2, GALNT10, TRDN, SLC22A4, PRDM16, DOCK2, DHX57, DOK6, TTC39C, CRTC3, PCDH9, KRT4, CUBN, TEX14, GDPD4, FBN2,
SLC12A8, PRKCE, RCSD1, P2RY14, GPC4, PDE4D, MATN2, NRG1, ANXA6, DIO3, TRPC4, MRPL19
